# Kennedy's disease

Organism: Xenopus tropicalis
Source: Alliance of Genome Resources disease annotations
Evidence codes: IEA electronic annotation

A spinal muscular dystrophy that has material basis in an X-linked recessive expansion of CAG triplet repeats (glutamine) in exon 1 of AR gene encoding the androgen receptor.

Associated genes (4):
- psmb1 (proteasome subunit beta 1): implicated via orthology, IEA based on Prosβ6 (Dme)
- ar (androgen receptor): implicated via orthology, IEA based on AR (Hsa), Ar (Rno)
- app (amyloid beta precursor protein): implicated via orthology, IEA based on APP (Hsa)
- gdnf (glial cell derived neurotrophic factor): marker via orthology, IEA based on GDNF (Hsa)

Identifier: DOID:0060161
Synonyms: KD; Kennedy disease; Kennedys disease; Kennedy spinal and bulbar muscular atrophy; Kennedy Syndrome; SBMA
Parent terms: is a X-linked recessive disease; is a spinal muscular atrophy; is a Nervous System Heredodegenerative Disorders
